Gene set: egfrdriven
Species: Homo sapiens
Database: Harmonizome dataset GeneRIF Biological Term Annotations
Set type: biological term
Association: gene-biological term associations from literature-supported statements describing functions of genes
Measurement: association by literature curation

Genes (7):
- AKT1 (AKT serine/threonine kinase 1)
- DCBLD2 (discoidin, CUB and LCCL domain containing 2)
- EGFR (epidermal growth factor receptor)
- MIR124-1 (microRNA 124-1)
- MIR147A (microRNA 147a)
- MIR193A (microRNA 193a)
- TRAF6 (TNF receptor associated factor 6)
